microRNA set: negative regulation of epithelial cell proliferation (GO:0050680)
Species: Homo sapiens
Database: miEAA, GO Annotations indirect mature

microRNAs (700):
hsa-miR-338-3p, hsa-miR-3133, hsa-miR-766-3p, hsa-let-7b-5p, hsa-miR-6825-5p, hsa-miR-623, hsa-miR-3175, hsa-miR-1-5p, hsa-miR-193b-3p, hsa-miR-4482-5p, hsa-miR-384, hsa-miR-2116-3p, hsa-miR-494-3p, hsa-miR-3973, hsa-miR-124-5p, hsa-miR-4650-3p, hsa-miR-371a-5p, hsa-miR-4275, hsa-miR-6792-3p, hsa-miR-6827-3p, hsa-miR-4437, hsa-miR-135a-5p, hsa-miR-3617-5p, hsa-miR-96-5p, hsa-miR-92a-3p,
hsa-miR-548aq-5p, hsa-miR-502-3p, hsa-miR-5197-5p, hsa-miR-7153-5p, hsa-miR-656-3p, hsa-miR-3926, hsa-miR-519a-3p, hsa-miR-520h, hsa-miR-744-5p, hsa-miR-6884-3p, hsa-miR-197-5p, hsa-miR-4426, hsa-miR-4483, hsa-miR-122-5p, hsa-miR-495-3p, hsa-miR-4802-3p, hsa-miR-186-5p, hsa-miR-625-5p, hsa-miR-1181, hsa-miR-576-5p, hsa-miR-3180-3p, hsa-miR-5682, hsa-miR-1229-5p, hsa-miR-6801-5p, hsa-miR-562,
hsa-miR-6792-5p, hsa-miR-6885-3p, hsa-miR-493-3p, hsa-miR-4715-5p, hsa-miR-6810-5p, hsa-miR-24-3p, hsa-miR-548bb-5p, hsa-miR-1226-3p, hsa-miR-1281, hsa-miR-196a-3p, hsa-miR-155-3p, hsa-miR-199a-5p, hsa-miR-7110-3p, hsa-miR-582-5p, hsa-miR-561-5p, hsa-miR-147a, hsa-miR-512-5p, hsa-miR-629-3p, hsa-miR-3137, hsa-miR-3190-5p, hsa-miR-128-3p, hsa-miR-8085, hsa-miR-6795-5p, hsa-miR-188-3p, hsa-miR-96-3p,
hsa-miR-4284, hsa-miR-7160-5p, hsa-miR-3187-5p, hsa-miR-3659, hsa-miR-1266-3p, hsa-miR-329-3p, hsa-miR-130b-5p, hsa-miR-6771-5p, hsa-miR-450a-1-3p, hsa-miR-4649-3p, hsa-miR-4478, hsa-miR-342-3p, hsa-miR-107, hsa-miR-4647, hsa-miR-4735-5p, hsa-miR-1293, hsa-miR-139-3p, hsa-miR-3910, hsa-miR-2682-5p, hsa-miR-3183, hsa-miR-6756-5p, hsa-miR-522-3p, hsa-miR-1468-3p, hsa-miR-383-3p, hsa-miR-133a-5p,
hsa-miR-4642, hsa-miR-6884-5p, hsa-miR-6821-3p, hsa-miR-450b-5p, hsa-miR-942-5p, hsa-miR-221-3p, hsa-miR-6769b-3p, hsa-miR-222-5p, hsa-miR-5193, hsa-miR-4722-5p, hsa-miR-8074, hsa-miR-6883-3p, hsa-miR-524-5p, hsa-miR-665, hsa-miR-6780a-3p, hsa-miR-221-5p, hsa-miR-568, hsa-miR-675-5p, hsa-miR-500b-3p, hsa-miR-582-3p, hsa-miR-4691-5p, hsa-miR-20a-5p, hsa-miR-532-3p, hsa-miR-6720-5p, hsa-miR-26b-5p,
hsa-miR-5009-5p, hsa-miR-6763-5p, hsa-miR-106a-5p, hsa-miR-100-5p, hsa-miR-103a-3p, hsa-miR-29c-3p, hsa-miR-6742-3p, hsa-miR-5698, hsa-miR-6761-5p, hsa-miR-6871-3p, hsa-miR-454-3p, hsa-miR-10b-3p, hsa-miR-6887-5p, hsa-miR-338-5p, hsa-miR-4263, hsa-miR-363-5p, hsa-miR-181a-5p, hsa-miR-29a-3p, hsa-miR-6867-3p, hsa-miR-378i, hsa-miR-661, hsa-miR-4684-5p, hsa-miR-320a-3p, hsa-miR-5787, hsa-miR-27b-3p,
hsa-miR-4768-3p, hsa-miR-4723-3p, hsa-miR-513a-3p, hsa-miR-4724-5p, hsa-miR-559, hsa-miR-6747-3p, hsa-miR-4693-3p, hsa-miR-6816-5p, hsa-miR-3679-3p, hsa-miR-211-5p, hsa-miR-548y, hsa-miR-1323, hsa-miR-379-3p, hsa-miR-3929, hsa-miR-6805-3p, hsa-miR-6842-3p, hsa-miR-302b-5p, hsa-miR-644a, hsa-miR-6878-5p, hsa-miR-940, hsa-miR-6790-5p, hsa-miR-1298-5p, hsa-miR-548av-5p, hsa-miR-6499-3p, hsa-miR-4451,
hsa-miR-939-5p, hsa-miR-6875-3p, hsa-miR-326, hsa-miR-8058, hsa-miR-4495, hsa-miR-21-5p, hsa-miR-6814-5p, hsa-miR-4687-5p, hsa-miR-6826-3p, hsa-miR-548o-5p, hsa-miR-214-5p, hsa-miR-4802-5p, hsa-miR-196b-5p, hsa-miR-6751-5p, hsa-miR-4643, hsa-miR-519e-5p, hsa-miR-548h-5p, hsa-miR-761, hsa-miR-621, hsa-miR-34c-5p, hsa-miR-106b-5p, hsa-miR-378h, hsa-miR-6757-3p, hsa-miR-324-3p, hsa-miR-6805-5p,
hsa-miR-141-3p, hsa-miR-7855-5p, hsa-miR-548as-5p, hsa-miR-4714-5p, hsa-miR-1-3p, hsa-miR-4717-3p, hsa-miR-6797-3p, hsa-miR-513c-3p, hsa-miR-485-5p, hsa-miR-3144-5p, hsa-miR-4310, hsa-miR-616-5p, hsa-let-7e-5p, hsa-miR-518a-5p, hsa-miR-3160-3p, hsa-miR-6809-3p, hsa-miR-548ag, hsa-miR-885-3p, hsa-miR-5587-5p, hsa-miR-1262, hsa-miR-1238-3p, hsa-miR-6716-5p, hsa-miR-7-2-3p, hsa-miR-335-5p, hsa-miR-670-3p,
hsa-miR-191-5p, hsa-miR-5691, hsa-miR-6849-3p, hsa-miR-3143, hsa-miR-873-3p, hsa-miR-3194-3p, hsa-miR-4638-3p, hsa-miR-34a-5p, hsa-miR-3913-5p, hsa-miR-624-5p, hsa-miR-548v, hsa-miR-766-5p, hsa-miR-186-3p, hsa-miR-3922-5p, hsa-miR-4726-5p, hsa-miR-378d, hsa-miR-330-3p, hsa-miR-506-3p, hsa-miR-340-3p, hsa-miR-20b-5p, hsa-miR-374b-3p, hsa-miR-15b-5p, hsa-miR-138-5p, hsa-miR-541-5p, hsa-miR-6736-5p,
hsa-miR-4674, hsa-miR-3652, hsa-miR-7107-3p, hsa-miR-1285-3p, hsa-miR-202-3p, hsa-miR-195-5p, hsa-miR-380-3p, hsa-miR-4534, hsa-miR-1236-5p, hsa-miR-6893-5p, hsa-miR-124-3p, hsa-miR-548k, hsa-miR-1303, hsa-miR-889-5p, hsa-let-7g-5p, hsa-miR-150-5p, hsa-miR-3619-5p, hsa-miR-887-5p, hsa-miR-4786-5p, hsa-miR-608, hsa-miR-4790-5p, hsa-miR-3606-3p, hsa-miR-19b-3p, hsa-miR-1972, hsa-miR-615-3p,
hsa-miR-378f, hsa-miR-450a-5p, hsa-miR-615-5p, hsa-miR-217-5p, hsa-miR-6847-3p, hsa-miR-23a-5p, hsa-miR-767-5p, hsa-miR-619-3p, hsa-miR-126-3p, hsa-miR-5688, hsa-miR-1236-3p, hsa-miR-4640-5p, hsa-miR-6734-3p, hsa-miR-3666, hsa-miR-6870-5p, hsa-miR-574-3p, hsa-miR-302f, hsa-miR-7157-5p, hsa-miR-33a-3p, hsa-miR-200a-3p, hsa-miR-603, hsa-miR-34b-5p, hsa-miR-5590-3p, hsa-miR-4658, hsa-miR-8485,
hsa-miR-7152-5p, hsa-miR-4755-5p, hsa-miR-4295, hsa-miR-548az-5p, hsa-miR-5697, hsa-miR-3132, hsa-miR-205-5p, hsa-miR-4490, hsa-miR-369-5p, hsa-miR-4433b-3p, hsa-miR-193a-3p, hsa-miR-5189-5p, hsa-miR-548x-5p, hsa-miR-6079, hsa-miR-5088-3p, hsa-miR-498-5p, hsa-miR-16-2-3p, hsa-miR-32-5p, hsa-miR-4505, hsa-miR-3928-3p, hsa-miR-8064, hsa-miR-16-5p, hsa-miR-4796-3p, hsa-miR-30a-3p, hsa-miR-127-3p,
hsa-miR-6752-5p, hsa-miR-4790-3p, hsa-miR-4731-5p, hsa-miR-185-5p, hsa-miR-660-3p, hsa-miR-501-3p, hsa-miR-3977, hsa-miR-5002-3p, hsa-miR-4500, hsa-miR-3923, hsa-miR-548a-5p, hsa-miR-519d-3p, hsa-miR-4293, hsa-miR-548d-5p, hsa-miR-323a-3p, hsa-miR-548w, hsa-miR-6822-5p, hsa-miR-410-3p, hsa-miR-607, hsa-miR-18a-3p, hsa-miR-8089, hsa-miR-5584-5p, hsa-miR-4471, hsa-miR-5739, hsa-miR-548ar-5p,
hsa-miR-4487, hsa-miR-3609, hsa-miR-6716-3p, hsa-miR-4670-3p, hsa-miR-6894-5p, hsa-miR-411-3p, hsa-miR-4279, hsa-miR-6807-3p, hsa-miR-7151-5p, hsa-miR-892b, hsa-miR-3196, hsa-miR-3163, hsa-miR-6513-5p, hsa-miR-132-3p, hsa-miR-548g-5p, hsa-miR-3675-3p, hsa-miR-130a-3p, hsa-miR-3529-5p, hsa-miR-4761-5p, hsa-miR-888-5p, hsa-miR-6860, hsa-miR-4723-5p, hsa-miR-3911, hsa-miR-4427, hsa-miR-510-3p,
hsa-miR-192-5p, hsa-miR-3671, hsa-miR-4292, hsa-miR-301a-3p, hsa-miR-570-5p, hsa-miR-6852-5p, hsa-miR-548ap-5p, hsa-miR-6895-5p, hsa-miR-129-2-3p, hsa-miR-6741-5p, hsa-miR-136-5p, hsa-miR-548n, hsa-miR-1260b, hsa-miR-302d-5p, hsa-miR-190a-5p, hsa-miR-542-3p, hsa-miR-1179, hsa-miR-4659b-3p, hsa-miR-101-3p, hsa-miR-4528, hsa-miR-3159, hsa-miR-4491, hsa-miR-760, hsa-miR-548ah-3p, hsa-miR-302c-5p,
hsa-miR-2355-5p, hsa-miR-3915, hsa-miR-765, hsa-miR-301b-3p, hsa-miR-140-3p, hsa-miR-3941, hsa-miR-4291, hsa-miR-548am-5p, hsa-miR-219a-2-3p, hsa-miR-382-3p, hsa-miR-548x-3p, hsa-miR-5195-3p, hsa-miR-6504-3p, hsa-miR-187-5p, hsa-miR-4717-5p, hsa-miR-340-5p, hsa-miR-8054, hsa-miR-4446-5p, hsa-miR-6746-5p, hsa-miR-190b-5p, hsa-miR-206, hsa-miR-6832-3p, hsa-miR-519b-3p, hsa-miR-526b-3p, hsa-miR-641,
hsa-miR-497-5p, hsa-miR-4713-5p, hsa-miR-4657, hsa-miR-3191-3p, hsa-miR-6817-3p, hsa-miR-548c-5p, hsa-miR-2054, hsa-miR-6753-3p, hsa-miR-520g-3p, hsa-miR-527, hsa-miR-6769a-5p, hsa-miR-92b-3p, hsa-miR-196a-5p, hsa-miR-1237-5p, hsa-miR-143-5p, hsa-miR-362-3p, hsa-miR-3065-5p, hsa-miR-3613-5p, hsa-miR-422a, hsa-miR-4753-3p, hsa-miR-4697-5p, hsa-miR-1827, hsa-miR-219a-1-3p, hsa-miR-612, hsa-miR-136-3p,
hsa-miR-638, hsa-miR-378b, hsa-miR-548aj-5p, hsa-miR-429, hsa-miR-371b-5p, hsa-miR-3130-5p, hsa-miR-10b-5p, hsa-miR-5011-3p, hsa-miR-20b-3p, hsa-miR-195-3p, hsa-miR-454-5p, hsa-miR-6132, hsa-let-7c-5p, hsa-miR-3150a-3p, hsa-miR-922, hsa-miR-4710, hsa-miR-105-5p, hsa-miR-939-3p, hsa-miR-5091, hsa-miR-145-5p, hsa-miR-4652-5p, hsa-miR-19a-3p, hsa-miR-6838-5p, hsa-miR-558, hsa-miR-103a-2-5p,
hsa-miR-4762-3p, hsa-miR-298, hsa-miR-3138, hsa-miR-6766-5p, hsa-miR-7847-3p, hsa-miR-3907, hsa-miR-6836-5p, hsa-miR-4488, hsa-miR-7110-5p, hsa-miR-9500, hsa-miR-98-5p, hsa-miR-4524b-5p, hsa-miR-3613-3p, hsa-miR-7111-3p, hsa-miR-491-3p, hsa-miR-7-1-3p, hsa-miR-7154-3p, hsa-miR-548aq-3p, hsa-miR-34b-3p, hsa-miR-513a-5p, hsa-miR-5010-3p, hsa-miR-548s, hsa-miR-23b-5p, hsa-miR-548c-3p, hsa-miR-4257,
hsa-miR-101-5p, hsa-miR-222-3p, hsa-miR-4700-5p, hsa-miR-6776-5p, hsa-miR-515-5p, hsa-miR-676-5p, hsa-miR-3180, hsa-miR-6515-3p, hsa-miR-592, hsa-miR-4289, hsa-miR-634, hsa-miR-548ab, hsa-miR-891a-3p, hsa-miR-6782-3p, hsa-miR-378a-3p, hsa-miR-25-3p, hsa-miR-4722-3p, hsa-miR-3667-3p, hsa-miR-183-3p, hsa-miR-3663-3p, hsa-miR-215-5p, hsa-miR-5586-3p, hsa-miR-6512-3p, hsa-miR-328-3p, hsa-miR-93-5p,
hsa-miR-6745, hsa-miR-548b-5p, hsa-miR-4797-5p, hsa-miR-3688-5p, hsa-miR-548aj-3p, hsa-miR-3124-3p, hsa-let-7i-5p, hsa-miR-4662b, hsa-miR-6881-3p, hsa-miR-6778-3p, hsa-miR-10a-5p, hsa-miR-548f-5p, hsa-miR-148b-3p, hsa-miR-504-5p, hsa-miR-4753-5p, hsa-miR-452-5p, hsa-miR-4458, hsa-miR-3672, hsa-miR-4791, hsa-miR-137-3p, hsa-miR-214-3p, hsa-miR-4804-3p, hsa-miR-27a-3p, hsa-miR-142-5p, hsa-miR-548au-5p,
hsa-let-7f-5p, hsa-miR-216b-5p, hsa-miR-646, hsa-miR-3661, hsa-miR-4524a-3p, hsa-miR-769-5p, hsa-miR-548ba, hsa-miR-519c-3p, hsa-miR-15a-5p, hsa-miR-34a-3p, hsa-miR-27a-5p, hsa-miR-6891-3p, hsa-miR-374b-5p, hsa-miR-144-3p, hsa-miR-1247-5p, hsa-miR-6864-3p, hsa-miR-6771-3p, hsa-miR-7111-5p, hsa-miR-5692a, hsa-miR-5196-3p, hsa-let-7g-3p, hsa-miR-6750-5p, hsa-miR-631, hsa-miR-7155-5p, hsa-miR-9-5p,
hsa-miR-449b-5p, hsa-miR-6072, hsa-miR-6715b-3p, hsa-miR-424-5p, hsa-miR-6842-5p, hsa-miR-3690, hsa-miR-595, hsa-miR-1976, hsa-miR-6715a-3p, hsa-miR-6818-3p, hsa-miR-6076, hsa-miR-4667-5p, hsa-miR-3201, hsa-miR-22-3p, hsa-miR-1343-5p, hsa-miR-4793-5p, hsa-miR-2113, hsa-miR-7-5p, hsa-miR-301a-5p, hsa-miR-548am-3p, hsa-miR-301b-5p, hsa-miR-153-5p, hsa-miR-548i, hsa-let-7d-5p, hsa-miR-4750-3p,
hsa-miR-548j-5p, hsa-miR-378e, hsa-miR-3685, hsa-miR-4680-3p, hsa-miR-4524a-5p, hsa-miR-1272, hsa-miR-6501-3p, hsa-miR-548ai, hsa-miR-4318, hsa-let-7a-5p, hsa-miR-4747-5p, hsa-miR-6731-5p, hsa-miR-6769b-5p, hsa-miR-17-5p, hsa-miR-5694, hsa-miR-379-5p, hsa-miR-375-3p, hsa-miR-6727-3p, hsa-miR-26a-5p, hsa-miR-8059, hsa-miR-373-5p, hsa-miR-491-5p, hsa-miR-6748-5p, hsa-miR-548ae-3p, hsa-miR-637,
hsa-miR-218-5p, hsa-miR-6791-5p, hsa-miR-204-5p, hsa-miR-449c-5p, hsa-miR-135a-3p, hsa-miR-219b-5p, hsa-miR-571, hsa-miR-6835-5p, hsa-miR-372-5p, hsa-miR-4326, hsa-miR-146b-5p, hsa-miR-590-5p, hsa-miR-155-5p, hsa-miR-663a, hsa-miR-8065, hsa-miR-148a-3p, hsa-miR-6844, hsa-miR-759, hsa-miR-4659a-3p, hsa-miR-6514-3p, hsa-miR-135b-5p, hsa-miR-4430, hsa-miR-378c, hsa-miR-532-5p, hsa-miR-4635,
hsa-miR-4256, hsa-miR-6808-5p, hsa-miR-548j-3p, hsa-miR-4733-5p, hsa-miR-548ae-5p, hsa-miR-5693, hsa-miR-6803-5p, hsa-miR-130b-3p, hsa-miR-548ak, hsa-miR-548o-3p, hsa-miR-7849-3p, hsa-miR-8082, hsa-miR-6811-3p, hsa-miR-5187-3p, hsa-miR-197-3p, hsa-miR-216a-3p, hsa-miR-330-5p, hsa-miR-3122, hsa-miR-548aw, hsa-miR-3681-3p, hsa-miR-146a-5p, hsa-miR-3714, hsa-miR-129-5p, hsa-miR-6873-3p, hsa-miR-5589-5p,
hsa-miR-29b-3p, hsa-miR-6868-5p, hsa-miR-140-5p, hsa-miR-4651, hsa-miR-23b-3p, hsa-miR-551b-5p, hsa-miR-6847-5p, hsa-miR-548ay-5p, hsa-miR-4701-3p, hsa-miR-1306-5p, hsa-miR-203a-5p, hsa-miR-6790-3p, hsa-miR-548t-5p, hsa-miR-5196-5p, hsa-miR-633, hsa-miR-182-5p, hsa-miR-7853-5p, hsa-miR-203a-3p, hsa-miR-642b-5p, hsa-miR-548ah-5p, hsa-miR-8060, hsa-miR-449a, hsa-miR-548ad-5p, hsa-miR-29b-1-5p, hsa-miR-6732-5p
